Organism: Homo sapiens
Source: Harmonizome dataset GO Biological Process Annotations 2025
Set type: biological process
Association: gene-biological process associations from curated gene annotations
Measurement: association by literature curation

Genes (9):
- IKBKB (inhibitor of nuclear factor kappa B kinase subunit beta)
- IL1B (interleukin 1 beta)
- PPP1R12A (protein phosphatase 1 regulatory subunit 12A)
- ROCK1 (Rho associated coiled-coil containing protein kinase 1)
- ROCK2 (Rho associated coiled-coil containing protein kinase 2)
- TNF (tumor necrosis factor)
- TNFRSF1A (TNF receptor superfamily member 1A)
- VCL (vinculin)
- ZDHHC21 (zDHHC palmitoyltransferase 21)

Gene set: regulation of endothelial cell development
Any process that modulates the frequency, rate or extent of endothelial cell development. (Gene Ontology, GO_1901550)
Link: http://amigo.geneontology.org/amigo/term/GO:1901550
